choroidal sclerosis
Danio rerio, Alliance of Genome Resources disease annotations

Identifier: DOID:980
Synonyms: CACD; CACD1; central areolar choroidal dystrophy; central areolar choroidal dystrophy 1; central areolar choroidal sclerosis; choroidal degenerations
Parent terms: is a choroid disease; is a eye degenerative disease
Child terms with annotated genes: hereditary choroidal atrophy (2)
Evidence codes: IEA electronic annotation

Associated genes (4):
- gucy2d (guanylate cyclase 2D, retinal): implicated via orthology, IEA based on GUCY2D (Hsa)
- gucy2f (guanylate cyclase 2F, retinal): implicated via orthology, IEA based on GUCY2D (Hsa)
- prph2a (peripherin 2a (retinal degeneration, slow)): implicated via orthology, IEA based on PRPH2 (Hsa)
- prph2b (peripherin 2b (retinal degeneration, slow)): implicated via orthology, IEA based on PRPH2 (Hsa)
